# leukopenia

Organism: Homo sapiens
Source: DISEASES (Jensen lab), experiments channel; confidence from 1 to 5

A leukocyte disorder that is characterized by a decrease in the number of white blood cells (leukocytes) found in the blood, which places individuals at increased risk of infection.

Genes annotated directly (3):
- SUCLA2 (succinate-CoA ligase ADP-forming subunit beta): confidence 2, TIGA
- MED4 (mediator complex subunit 4): confidence 2, TIGA
- NUDT15 (nudix hydrolase 15): confidence 2, TIGA

Genes annotated directly: confidence 1, TIGA (11):
HERPUD1, RPGRIP1L, FTO, ANGPT2, MCPH1, LIG4, ABHD13, TNFSF13B, CETP, CPNE2, NLRC5

Identifier: DOID:615
Synonyms: leucopenia; leukocytopenia; leukocytopenias; leukopenias
Parent terms: is a leukocyte disease
